# fungoides

Organism: Homo sapiens
Source: Harmonizome dataset GeneRIF Biological Term Annotations
Set type: biological term
Association: gene-biological term associations from literature-supported statements describing functions of genes
Measurement: association by literature curation

Genes (45):
- CDKN2A (cyclin dependent kinase inhibitor 2A)
- KIR3DL2 (killer cell immunoglobulin like receptor, three Ig domains and long cytoplasmic tail 2)
- STAT3 (signal transducer and activator of transcription 3)
- FABP5 (fatty acid binding protein 5)
- NOTCH1 (notch receptor 1)
- MS4A1 (membrane spanning 4-domains A1)
- CCR7 (C-C motif chemokine receptor 7)
- FAS (Fas cell surface death receptor)
- IRF4 (interferon regulatory factor 4)
- ICAM3 (intercellular adhesion molecule 3)
- BCL11B (BCL11 transcription factor B)
- FOXP3 (forkhead box P3)
- DEFB103B (defensin beta 103B)
- MIR155 (microRNA 155)
- SELPLG (selectin P ligand)
- TNFRSF8 (TNF receptor superfamily member 8)
- TLR9 (toll like receptor 9)
- PDCD1 (programmed cell death 1)
- CDKN2B (cyclin dependent kinase inhibitor 2B)
- IL23A (interleukin 23 subunit alpha)
- BCL7A (BAF chromatin remodeling complex subunit BCL7A)
- CCL27 (C-C motif chemokine ligand 27)
- HIF1A (hypoxia inducible factor 1 subunit alpha)
- TLR4 (toll like receptor 4)
- CTLA4 (cytotoxic T-lymphocyte associated protein 4)
- RHOF (ras homolog family member F, filopodia associated)
- DNM3 (dynamin 3)
- TLR2 (toll like receptor 2)
- S100A8 (S100 calcium binding protein A8)
- ALK (ALK receptor tyrosine kinase)
- DEFB1 (defensin beta 1)
- MLH1 (mutL homolog 1)
- CXCR3 (C-X-C motif chemokine receptor 3)
- CCR10 (C-C motif chemokine receptor 10)
- CLU (clusterin)
- PTEN (phosphatase and tensin homolog)
- CDO1 (cysteine dioxygenase type 1)
- NCR1 (natural cytotoxicity triggering receptor 1)
- DIABLO (diablo IAP-binding mitochondrial protein)
- HLA-DPB1 (major histocompatibility complex, class II, DP beta 1)
- SOD2 (superoxide dismutase 2)
- TRG (T cell receptor gamma locus)
- S100A7 (S100 calcium binding protein A7)
- DEFB4A (defensin beta 4A)
- MMP9 (matrix metallopeptidase 9)
